Organism: Homo sapiens
Source: TFLink, small- and large-scale evidence (part 1 of 4)

Targets (11313):
AAAS, AAGAB, AAK1, AAMDC, AAMP, AANAT, AAR2, AARS1, AARS2, AARSD1, AASDH, AASDHPPT, AATF, ABCA1, ABCA2, ABCA3, ABCA7, ABCB10, ABCB6, ABCB7, ABCB8, ABCB9, ABCC1, ABCC10, ABCC11,
ABCC2, ABCC3, ABCC4, ABCC8, ABCD1, ABCD2, ABCD3, ABCD4, ABCE1, ABCF1, ABCF2, ABCF3, ABCG1, ABCG2, ABHD1, ABHD10, ABHD11, ABHD12, ABHD13, ABHD14A, ABHD14A-ACY1, ABHD14B, ABHD15, ABHD16A, ABHD17A,
ABHD17B, ABHD18, ABHD2, ABHD3, ABHD4, ABHD5, ABHD6, ABI1, ABI2, ABI3, ABITRAM, ABL1, ABL2, ABLIM1, ABLIM2, ABR, ABRAXAS1, ABRAXAS2, ABT1, ABTB1, ABTB2, ACAA1, ACACA, ACACB, ACAD10,
ACAD11, ACAD8, ACAD9, ACADM, ACADSB, ACADVL, ACAP1, ACAP2, ACAP3, ACAT2, ACBD3, ACBD4, ACBD5, ACBD6, ACCS, ACD, ACE, ACER2, ACER3, ACIN1, ACKR2, ACLY, ACO1, ACO2, ACOT11,
ACOT13, ACOT2, ACOT7, ACOT8, ACOT9, ACOX1, ACOX3, ACP1, ACP2, ACP3, ACRBP, ACSF2, ACSF3, ACSL1, ACSL3, ACSL4, ACSL5, ACSS2, ACSS3, ACTA2, ACTB, ACTG1, ACTL6A, ACTL8, ACTMAP,
ACTN1, ACTN3, ACTN4, ACTR10, ACTR1A, ACTR1B, ACTR2, ACTR3, ACTR3B, ACTR5, ACTR6, ACTR8, ACVR1, ACVR1B, ACVR2A, ACVR2B, ACY1, ACY3, ACYP1, ACYP2, ADA, ADA2, ADAM10, ADAM11, ADAM15,
ADAM17, ADAM22, ADAM28, ADAM9, ADAMTS1, ADAMTS17, ADAMTS5, ADAMTS6, ADAMTSL4, ADAMTSL5, ADAP1, ADAP2, ADAR, ADARB1, ADARB2, ADAT1, ADAT2, ADAT3, ADCK1, ADCK5, ADCY3, ADCY4, ADCY7, ADD1, ADD3,
ADGRA3, ADGRB2, ADGRD1, ADGRE2, ADGRE3, ADGRE5, ADGRF3, ADGRG5, ADGRG6, ADGRL1, ADGRV1, ADH5, ADHFE1, ADI1, ADIPOR1, ADIPOR2, ADISSP, ADK, ADM, ADNP, ADNP2, ADO, ADORA2A, ADORA3, ADPGK,
ADPRHL1, ADPRM, ADPRS, ADRB1, ADRM1, ADSL, ADSS2, AEBP2, AEN, AFF1, AFF4, AFG1L, AFG2A, AFG2B, AFG3L2, AFMID, AFTPH, AGA, AGAP2, AGAP3, AGAP4, AGAP6, AGBL2, AGBL3, AGBL5,
AGFG1, AGFG2, AGGF1, AGK, AGL, AGO1, AGO2, AGO3, AGO4, AGPAT1, AGPAT2, AGPAT3, AGPAT4, AGPS, AGRN, AGTPBP1, AGTR1, AGTRAP, AHCTF1, AHCY, AHCYL1, AHCYL2, AHDC1, AHI1, AHNAK,
AHR, AHRR, AHSA1, AHSA2P, AIDA, AIF1, AIFM1, AIG1, AIM2, AIMP1, AIMP2, AIP, AIRIM, AJUBA, AK1, AK2, AK3, AK4, AK6, AK9, AKAP1, AKAP10, AKAP11, AKAP12, AKAP13,
AKAP17A, AKAP3, AKAP8, AKAP8L, AKAP9, AKIP1, AKIRIN1, AKIRIN2, AKNA, AKNAD1, AKR1A1, AKR1D1, AKR7A2, AKT1, AKT1S1, AKT2, AKTIP, ALAD, ALAS1, ALCAM, ALDH16A1, ALDH18A1, ALDH1A2, ALDH1B1, ALDH1L1,
ALDH1L2, ALDH3A2, ALDH3B1, ALDH4A1, ALDH5A1, ALDH6A1, ALDH7A1, ALDH9A1, ALDOA, ALDOC, ALG1, ALG10, ALG10B, ALG11, ALG12, ALG13, ALG14, ALG1L2, ALG2, ALG3, ALG5, ALG6, ALG8, ALG9, ALKBH1,
ALKBH2, ALKBH3, ALKBH4, ALKBH5, ALKBH6, ALKBH7, ALKBH8, ALMS1, ALOX12B, ALOX5AP, ALOXE3, ALPK1, ALS2, ALYREF, AMACR, AMBRA1, AMD1, AMDHD1, AMDHD2, AMER1, AMIGO1, AMIGO2, AMMECR1, AMMECR1L, AMN1,
AMPD2, AMPD3, AMZ2, ANAPC1, ANAPC10, ANAPC11, ANAPC13, ANAPC15, ANAPC16, ANAPC2, ANAPC4, ANAPC5, ANAPC7, ANG, ANGEL1, ANGEL2, ANGPT1, ANGPTL6, ANK1, ANK2, ANKAR, ANKEF1, ANKFY1, ANKH, ANKHD1,
ANKHD1-EIF4EBP3, ANKIB1, ANKLE1, ANKLE2, ANKMY1, ANKMY2, ANKRA2, ANKRD10, ANKRD11, ANKRD12, ANKRD13A, ANKRD13B, ANKRD13C, ANKRD13C-DT, ANKRD13D, ANKRD16, ANKRD17, ANKRD18A, ANKRD18B, ANKRD20A4P, ANKRD22, ANKRD23, ANKRD24, ANKRD26, ANKRD27,
ANKRD28, ANKRD29, ANKRD31, ANKRD33B, ANKRD34A, ANKRD36, ANKRD36B, ANKRD36C, ANKRD37, ANKRD39, ANKRD40, ANKRD42, ANKRD44, ANKRD46, ANKRD49, ANKRD50, ANKRD54, ANKRD63, ANKRD9, ANKS1A, ANKS3, ANKS6, ANKUB1, ANKZF1, ANLN,
ANO10, ANO6, ANO8, ANP32A, ANP32B, ANP32E, ANPEP, ANTKMT, ANTXR2, ANXA1, ANXA11, ANXA2, ANXA2R, ANXA4, ANXA5, ANXA6, AOAH, AOPEP, AP1AR, AP1B1, AP1G1, AP1G2, AP1M1, AP1S1, AP1S2,
AP1S3, AP2A1, AP2A2, AP2B1, AP2M1, AP2S1, AP3B1, AP3D1, AP3M1, AP3M2, AP3S1, AP3S2, AP4B1, AP4E1, AP4M1, AP4S1, AP5M1, AP5S1, AP5Z1, APAF1, APBA3, APBB1, APBB1IP, APBB2, APBB3,
APC, APC2, APEH, APEX1, APEX2, APH1A, APH1B, API5, APIP, APLF, APLN, APLP1, APLP2, APMAP, APOBEC3B, APOBEC3C, APOBEC3D, APOBEC3F, APOBEC3G, APOBR, APOC2, APOL2, APOL6, APOLD1, APOM,
APOO, APOOL, APP, APPBP2, APPL1, APPL2, APRT, APTX, AQP11, AQP3, AQR, ARAF, ARAP1, ARAP2, ARAP3, ARB2A, ARCN1, AREG, AREL1, ARF1, ARF3, ARF4, ARF5, ARF6, ARFGAP1,
ARFGAP2, ARFGAP3, ARFGEF1, ARFGEF2, ARFGEF3, ARFIP1, ARFIP2, ARFRP1, ARG2, ARGLU1, ARHGAP1, ARHGAP11A, ARHGAP11B, ARHGAP12, ARHGAP15, ARHGAP17, ARHGAP18, ARHGAP19, ARHGAP21, ARHGAP22, ARHGAP23, ARHGAP24, ARHGAP25, ARHGAP26, ARHGAP27,
ARHGAP30, ARHGAP33, ARHGAP4, ARHGAP40, ARHGAP45, ARHGAP5, ARHGAP9, ARHGDIA, ARHGDIB, ARHGEF1, ARHGEF11, ARHGEF16, ARHGEF17, ARHGEF18, ARHGEF19, ARHGEF2, ARHGEF25, ARHGEF26, ARHGEF3, ARHGEF37, ARHGEF39, ARHGEF7, ARHGEF9, ARID1A, ARID1B,
ARID2, ARID3A, ARID3B, ARID4A, ARID4B, ARID5A, ARID5B, ARIH1, ARIH2, ARIH2OS, ARK2C, ARK2N, ARL1, ARL11, ARL13B, ARL14EP, ARL15, ARL16, ARL17A, ARL2, ARL2-SNX15, ARL2BP, ARL3, ARL4A, ARL4D,
ARL5A, ARL5B, ARL5C, ARL6, ARL6IP1, ARL6IP4, ARL6IP5, ARL6IP6, ARL8B, ARLN, ARMC1, ARMC10, ARMC2, ARMC5, ARMC6, ARMC7, ARMC8, ARMC9, ARMCX1, ARMCX2, ARMCX3, ARMCX4, ARMCX5, ARMCX6, ARMH1,
ARMH3, ARMH4, ARNT, ARPC1A, ARPC1B, ARPC2, ARPC3, ARPC4, ARPC4-TTLL3, ARPC5, ARPC5L, ARPIN, ARPIN-AP3S2, ARPP19, ARPP21, ARRB1, ARRB2, ARRDC1, ARRDC2, ARRDC3, ARRDC4, ARSA, ARSB, ARSD, ARSG,
ARSK, ARV1, ARVCF, ARX, ASAH1, ASAP1, ASB1, ASB13, ASB2, ASB3, ASB6, ASB7, ASB8, ASCC1, ASCC2, ASCC3, ASDURF, ASF1A, ASF1B, ASGR1, ASH1L, ASH2L, ASIC1, ASL, ASMTL,
ASNS, ASNSD1, ASPH, ASPHD1, ASPHD2, ASPM, ASPNAT, ASPSCR1, ASRGL1, ASS1, ASTE1, ASTN2, ASXL1, ASXL2, ATAD1, ATAD2, ATAD2B, ATAD3A, ATAD3B, ATAD5, ATE1, ATF1, ATF2, ATF3, ATF4,
ATF5, ATF6, ATF6B, ATF7, ATF7-NPFF, ATF7IP, ATF7IP2, ATG10, ATG101, ATG12, ATG13, ATG14, ATG16L1, ATG16L2, ATG2A, ATG3, ATG4A, ATG4B, ATG4C, ATG4D, ATG5, ATG7, ATG9A, ATIC, ATL1,
ATL2, ATL3, ATM, ATMIN, ATN1, ATOH8, ATOSA, ATOSB, ATOX1, ATP10D, ATP11A, ATP11B, ATP11C, ATP13A1, ATP13A2, ATP13A3, ATP13A4, ATP1A1, ATP1B1, ATP23, ATP2A1, ATP2A2, ATP2A3, ATP2B1, ATP2B4,
ATP2C1, ATP5F1A, ATP5F1B, ATP5F1C, ATP5F1D, ATP5F1E, ATP5IF1, ATP5MC1, ATP5MC2, ATP5MC3, ATP5ME, ATP5MF, ATP5MF-PTCD1, ATP5MG, ATP5MJ, ATP5MK, ATP5PB, ATP5PD, ATP5PF, ATP5PO, ATP6AP1, ATP6AP1L, ATP6AP2, ATP6V0A1, ATP6V0A2,
ATP6V0B, ATP6V0C, ATP6V0D1, ATP6V0E1, ATP6V0E2, ATP6V1A, ATP6V1B2, ATP6V1C1, ATP6V1D, ATP6V1E1, ATP6V1E2, ATP6V1F, ATP6V1G1, ATP6V1G2, ATP6V1G2-DDX39B, ATP6V1H, ATP7A, ATP7B, ATP8A1, ATP8B3, ATP8B4, ATP9B, ATPAF1, ATPAF2, ATPSCKMT,
ATR, ATRAID, ATRIP, ATRN, ATRX, ATXN1, ATXN10, ATXN1L, ATXN2, ATXN2L, ATXN3, ATXN7, ATXN7L1, ATXN7L2, ATXN7L3, ATXN7L3B, AUH, AUNIP, AUP1, AURKA, AURKAIP1, AURKB, AVEN, AVIL, AVL9,
AVPI1, AXDND1, AXIN1, AXL, AZI2, AZIN1, AZIN2, AZU1, B2M, B3GALNT2, B3GALT4, B3GALT6, B3GAT3, B3GLCT, B3GNT2, B3GNT5, B3GNT8, B4GALNT1, B4GALT1, B4GALT2, B4GALT3, B4GALT4, B4GALT5, B4GALT6, B4GALT7,
B4GAT1, B9D1, BABAM1, BABAM2, BACE1, BACH1, BACH2, BAD, BAG1, BAG2, BAG3, BAG4, BAG5, BAG6, BAHCC1, BAHD1, BAIAP2, BAIAP2L1, BAIAP3, BAK1, BAMBI, BANF1, BANK1, BANP, BAP1,
BAP18, BARD1, BARHL1, BASP1, BATF, BATF2, BATF3, BAX, BAZ1A, BAZ1B, BAZ2A, BAZ2B, BBC3, BBIP1, BBLN, BBOF1, BBS1, BBS10, BBS12, BBS2, BBS4, BBS7, BBS9, BBX, BCAP29,
BCAP31, BCAR1, BCAR3, BCAS2, BCAS3, BCAS4, BCAT1, BCAT2, BCCIP, BCDIN3D, BCKDHA, BCKDHB, BCKDK, BCL10, BCL11A, BCL2, BCL2A1, BCL2L1, BCL2L11, BCL2L12, BCL2L13, BCL2L2, BCL3, BCL6, BCL7A,
BCL7B, BCL7C, BCL9, BCL9L, BCLAF1, BCOR, BCORL1, BCR, BCS1L, BDH1, BDKRB1, BDKRB2, BDNF, BECN1, BEGAIN, BEND3, BEND6, BEST1, BET1, BET1L, BEX1, BEX2, BEX3, BEX4, BFAR,
BFSP1, BHLHE40, BHLHE41, BICD1, BICD2, BICDL1, BICRA, BICRAL, BID, BIN1, BIN2, BIN3, BIRC2, BIRC3, BIRC5, BIRC6, BIRC7, BIVM, BKGD, BLCAP, BLM, BLMH, BLNK, BLOC1S1, BLOC1S2,
BLOC1S3, BLOC1S4, BLOC1S5, BLOC1S5-TXNDC5, BLOC1S6, BLTP1, BLTP2, BLTP3A, BLTP3B, BLVRA, BLVRB, BLZF1, BMAL1, BMAL2, BMERB1, BMF, BMI1, BMP1, BMP2K, BMP6, BMP8B, BMPR1A, BMPR1B, BMPR2, BMS1,
BNIP1, BNIP2, BNIP3, BNIP3L, BOD1, BOD1L1, BOLA1, BOLA3, BOP1, BORA, BORCS5, BORCS7, BORCS7-ASMT, BORCS8, BPGM, BPHL, BPI, BPNT1, BPNT2, BPTF, BRAF, BRAP, BRCA1, BRCA2, BRCC3,
BRD1, BRD10, BRD2, BRD3, BRD3OS, BRD4, BRD8, BRD9, BRF1, BRF2, BRI3, BRI3BP, BRIP1, BRIX1, BRK1, BRME1, BRMS1, BRMS1L, BROX, BRPF1, BRPF3, BRSK1, BRWD1, BRWD3, BSCL2,
BSDC1, BSG, BSN, BST1, BST2, BTAF1, BTBD1, BTBD10, BTBD19, BTBD2, BTBD3, BTBD6, BTBD7, BTBD9, BTC, BTD, BTF3, BTF3L4, BTG1, BTG2, BTG3, BTK, BTN2A1, BTN2A2, BTRC,
BUB1, BUB1B, BUB3, BUD13, BUD23, BUD31, BYSL, BZW1, BZW2, C10orf143, C10orf53, C10orf55, C11orf21, C11orf24, C11orf65, C11orf68, C11orf71, C11orf91, C11orf96, C11orf98, C12orf43, C12orf57, C12orf60, C12orf76, C14orf119,
C14orf93, C15orf40, C15orf61, C15orf62, C16orf46, C16orf54, C16orf86, C16orf95, C17orf100, C17orf113, C17orf58, C17orf67, C17orf75, C18orf21, C18orf32, C18orf54, C19orf12, C19orf25, C19orf38, C19orf44, C19orf47, C19orf48P, C19orf53, C19orf73, C1D,
C1GALT1, C1GALT1C1, C1orf105, C1orf122, C1orf159, C1orf162, C1orf174, C1orf198, C1orf216, C1orf35, C1orf50, C1orf52, C1orf53, C1orf74, C1QB, C1QBP, C1QL1, C1QL4, C1QTNF1, C1QTNF6, C1RL, C2, C20orf203, C20orf96, C21orf58,
C21orf91, C22orf23, C22orf39, C22orf46P, C2CD2, C2CD2L, C2CD3, C2CD5, C2orf15, C2orf42, C2orf68, C2orf69, C2orf76, C2orf80, C2orf81, C2orf92, C3, C3AR1, C3orf38, C3orf52, C3orf80, C3orf86P, C4BPB, C4orf33, C4orf36,
C4orf46, C5AR2, C5orf15, C5orf22, C5orf24, C5orf34, C5orf63, C6orf120, C6orf136, C6orf47, C6orf52, C6orf62, C6orf89, C7orf25, C8G, C8orf33, C8orf44, C8orf58, C8orf76, C8orf82, C9, C9orf40, C9orf43, C9orf72, C9orf78,
C9orf85, CA11, CA13, CA2, CA8, CAAP1, CAB39, CAB39L, CABIN1, CABLES1, CABLES2, CABP1, CACHD1, CACNA1A, CACNA1C, CACNA1D, CACNA2D1, CACNA2D4, CACNB1, CACNB2, CACNB3, CACNB4, CACTIN, CACUL1, CACYBP,
CAD, CADM4, CAGE1, CALCOCO1, CALCOCO2, CALD1, CALHM1, CALHM2, CALM1, CALM2, CALM3, CALR, CALR3, CALU, CAMK1D, CAMK2B, CAMK2D, CAMK2G, CAMK2N2, CAMKK1, CAMKK2, CAMKMT, CAMLG, CAMSAP1, CAMSAP2,
CAMTA1, CAMTA2, CAND1, CANT1, CANX, CAP1, CAP2, CAPG, CAPN1, CAPN10, CAPN12, CAPN2, CAPN5, CAPN7, CAPNS1, CAPRIN1, CAPRIN2, CAPS2, CAPZA1, CAPZA2, CAPZB, CARD10, CARD14, CARD16, CARD19,
CARD8, CARD9, CARF, CARHSP1, CARINH, CARM1, CARMIL1, CARMIL2, CARMIL3, CARNMT1, CARS1, CARS2, CASC3, CASD1, CASK, CASKIN2, CASP1, CASP10, CASP2, CASP3, CASP4, CASP7, CASP8, CASP9, CASS4,
CAST, CASTOR1, CASTOR2, CASTOR3P, CAT, CATSPER1, CATSPERD, CATSPERE, CATSPERG, CAV1, CAVIN1, CAVIN3, CBARP, CBFA2T2, CBFA2T3, CBFB, CBL, CBLB, CBLL1, CBLN3, CBR1, CBR4, CBX1, CBX2, CBX3,
CBX4, CBX5, CBX6, CBX7, CBX8, CBY1, CC2D1A, CC2D1B, CC2D2B, CCAR1, CCAR2, CCDC102A, CCDC102B, CCDC106, CCDC107, CCDC112, CCDC117, CCDC12, CCDC121, CCDC124, CCDC125, CCDC126, CCDC127, CCDC13, CCDC134,
CCDC136, CCDC137, CCDC138, CCDC14, CCDC142, CCDC146, CCDC148, CCDC15, CCDC150, CCDC157, CCDC159, CCDC163, CCDC167, CCDC169, CCDC171, CCDC174, CCDC18, CCDC180, CCDC181, CCDC183, CCDC186, CCDC191, CCDC192, CCDC22, CCDC24,
CCDC25, CCDC30, CCDC32, CCDC34, CCDC38, CCDC40, CCDC42, CCDC43, CCDC47, CCDC51, CCDC57, CCDC59, CCDC6, CCDC61, CCDC62, CCDC66, CCDC69, CCDC7, CCDC71, CCDC71L, CCDC74A, CCDC77, CCDC78, CCDC80, CCDC82,
CCDC83, CCDC86, CCDC87, CCDC88A, CCDC88B, CCDC88C, CCDC9, CCDC90B, CCDC91, CCDC92, CCDC93, CCDC97, CCDC9B, CCER2, CCHCR1, CCL1, CCL3, CCL3L1, CCL4, CCL5, CCM2, CCN1, CCNA1, CCNA2, CCNB1,
CCNB1IP1, CCNB2, CCNB3, CCNC, CCND1, CCND2, CCND3, CCNDBP1, CCNE1, CCNE2, CCNF, CCNG1, CCNG2, CCNH, CCNI, CCNJ, CCNK, CCNL1, CCNL2, CCNQ, CCNT1, CCNT2, CCNY, CCNYL1, CCP110,
CCPG1, CCR1, CCR7, CCRL2, CCS, CCSAP, CCSER1, CCSER2, CCT2, CCT3, CCT4, CCT5, CCT6A, CCT6B, CCT7, CCT8, CCZ1, CCZ1B, CD151, CD164, CD19, CD2, CD22, CD226, CD244,
CD274, CD28, CD2AP, CD2BP2, CD300A, CD300C, CD300LD, CD300LG, CD320, CD33, CD37, CD4, CD44, CD46, CD47, CD48, CD53, CD55, CD58, CD59, CD63, CD68, CD69, CD70, CD72,
CD74, CD82, CD83, CD84, CD86, CD8A, CD93, CD99, CD99L2, CDADC1, CDAN1, CDC123, CDC14A, CDC14B, CDC16, CDC20, CDC20B, CDC23, CDC25A, CDC25B, CDC25C, CDC26, CDC27, CDC34, CDC37,
CDC37L1, CDC40, CDC42, CDC42BPA, CDC42BPG, CDC42EP3, CDC42EP4, CDC42SE1, CDC42SE2, CDC45, CDC50A, CDC5L, CDC6, CDC7, CDC73, CDCA2, CDCA3, CDCA4, CDCA5, CDCA7, CDCA7L, CDCA8, CDH15, CDH23, CDH24,
CDHR2, CDHR3, CDIP1, CDIPT, CDK1, CDK10, CDK11A, CDK11B, CDK12, CDK13, CDK14, CDK16, CDK17, CDK19, CDK20, CDK2AP1, CDK2AP2, CDK4, CDK5, CDK5R1, CDK5RAP1, CDK5RAP2, CDK5RAP3, CDK6, CDK7,
CDK8, CDK9, CDKAL1, CDKL1, CDKL3, CDKL5, CDKN1A, CDKN1B, CDKN2A, CDKN2AIP, CDKN2B, CDKN2C, CDKN2D, CDKN3, CDNF, CDON, CDPF1, CDR2, CDR2L, CDS1, CDS2, CDT1, CDV3, CDX2, CDYL,
CEACAM21, CEACAM3, CEACAM4, CEACAM7, CEBPA, CEBPB, CEBPE, CEBPG, CEBPZ, CEBPZOS, CECR2, CELF1, CELSR1, CELSR3, CEMIP2, CEMP1, CENATAC, CENPA, CENPB, CENPBD1P, CENPC, CENPE, CENPF, CENPI, CENPK,
CENPL, CENPM, CENPN, CENPO, CENPP, CENPQ, CENPS, CENPS-CORT, CENPT, CENPU, CENPV, CENPW, CENPX, CEP104, CEP112, CEP120, CEP126, CEP128, CEP131, CEP135, CEP152, CEP162, CEP164, CEP170, CEP19,
CEP192, CEP20, CEP250, CEP290, CEP295, CEP350, CEP41, CEP43, CEP44, CEP55, CEP57, CEP57L1, CEP63, CEP68, CEP72, CEP76, CEP78, CEP83, CEP85, CEP89, CEP95, CEP97, CEPT1, CERCAM, CERK,
CERS2, CERS5, CERS6, CERT1, CES2, CES3, CETN2, CETN3, CFAP119, CFAP184, CFAP20, CFAP206, CFAP210, CFAP251, CFAP263, CFAP276, CFAP298, CFAP298-TCP10L, CFAP299, CFAP36, CFAP410, CFAP418, CFAP52, CFAP53, CFAP57,
CFAP58, CFAP61, CFAP68, CFAP69, CFAP91, CFAP96, CFAP97, CFAP99, CFD, CFDP1, CFL1, CFL2, CFLAR, CFP, CGAS, CGGBP1, CGN, CGRRF1, CHAC1, CHAC2, CHAF1A, CHAF1B, CHAMP1, CHCHD1, CHCHD10,
CHCHD2, CHCHD3, CHCHD4, CHCHD5, CHCHD6, CHCHD7, CHCT1, CHD1, CHD1L, CHD2, CHD3, CHD4, CHD6, CHD7, CHD8, CHD9, CHEK1, CHEK2, CHERP, CHFR, CHGB, CHI3L1, CHI3L2, CHIC1, CHIC2,
CHID1, CHIT1, CHKA, CHKB, CHKB-CPT1B, CHLSN, CHM, CHML, CHMP1A, CHMP1B, CHMP2A, CHMP2B, CHMP3, CHMP4A, CHMP4B, CHMP5, CHMP7, CHN1, CHN2, CHORDC1, CHPF, CHPF2, CHPT1, CHRAC1, CHRM3,
CHST10, CHST11, CHST12, CHST13, CHSY1, CHTF18, CHTF8, CHTOP, CHUK, CHURC1, CHURC1-FNTB, CIAO1, CIAO2A, CIAO2B, CIAO3, CIAPIN1, CIART, CIB1, CIB2, CIC, CIDEB, CILK1, CIMAP1B, CIMAP3, CIMIP5,
CIMIP6, CINP, CIP2A, CIPC, CIRBP, CIRSR, CISD1, CISD2, CISD3, CIT, CITED1, CITED2, CITED4, CIZ1, CKAP2, CKAP2L, CKAP5, CKB, CKLF, CKLF-CMTM1, CKS1B, CKS2, CLASP1, CLASP2, CLASRP,
CLBA1, CLCC1, CLCF1, CLCN2, CLCN3, CLCN5, CLCN6, CLCN7, CLCNKA, CLDN12, CLDN4, CLDN6, CLDND1, CLDND2, CLEC12A, CLEC16A, CLEC2B, CLEC4A, CLGN, CLHC1, CLIC1, CLIC4, CLINT1, CLIP2, CLIP4,
CLK1, CLK2, CLK3, CLK4, CLN3, CLN5, CLN6, CLN8, CLNS1A, CLOCK, CLP1, CLPB, CLPP, CLPSL2, CLPTM1, CLPTM1L, CLPX, CLSPN, CLSTN1, CLSTN3, CLTA, CLTC, CLTCL1, CLU, CLUH,
CLUL1, CLYBL, CMAS, CMBL, CMC1, CMC2, CMC4, CMIP, CMPK1, CMPK2, CMSS1, CMTM3, CMTM6, CMTM7, CMTM8, CMTR1, CMTR2, CNBD2, CNBP, CNDP2, CNEP1R1, CNGA1, CNGA4, CNIH1, CNIH2,
CNIH3, CNIH4, CNKSR3, CNN2, CNNM2, CNNM3, CNNM4, CNOT1, CNOT10, CNOT11, CNOT12, CNOT2, CNOT3, CNOT4, CNOT6L, CNOT7, CNOT8, CNOT9, CNP, CNPPD1, CNPY2, CNPY3, CNPY4, CNST, CNTD1,
CNTLN, CNTN6, CNTNAP2, CNTRL, CNTROB, COA1, COA3, COA4, COA5, COA6, COA7, COA8, COASY, COG1, COG2, COG3, COG4, COG5, COG6, COG7, COG8, COIL, COL19A1, COL1A1, COL5A1,
COL7A1, COL8A1, COL9A3, COLEC11, COLGALT1, COLGALT2, COMMD1, COMMD10, COMMD2, COMMD3, COMMD3-BMI1, COMMD4, COMMD5, COMMD6, COMMD7, COMMD8, COMMD9, COMT, COMTD1, COP1, COPA, COPB1, COPB2, COPE, COPG1,
COPG2, COPRS, COPS2, COPS3, COPS4, COPS5, COPS6, COPS7A, COPS7B, COPS8, COPS9, COPZ1, COQ10B, COQ2, COQ3, COQ4, COQ5, COQ6, COQ7, COQ8A, COQ8B, COQ9, CORO1A, CORO1B, CORO1C,
CORO2A, CORO6, CORO7, CORO7-PAM16, COTL1, COX10, COX11, COX14, COX15, COX16, COX17, COX18, COX19, COX20, COX4I1, COX5A, COX5B, COX6A1, COX6C, COX7A2, COX7A2L, COX7B, COX8A, COXFA4, COXFA4L2,
CP, CPA6, CPAP, CPD, CPEB2, CPEB3, CPEB4, CPLANE2, CPLX2, CPM, CPNE1, CPNE2, CPNE6, CPNE8, CPOX, CPQ, CPS1, CPSF1, CPSF2, CPSF3, CPSF4, CPSF4L, CPSF6, CPSF7, CPT2,
CPTP, CPVL, CPXM1, CRABP2, CRACD, CRACR2A, CRACR2B, CRADD, CRAMP1, CRAT, CRB1, CRBN, CRCP, CREB1, CREB3, CREB3L1, CREB3L2, CREB3L4, CREB5, CREBBP, CREBL2, CREBRF, CREBZF, CREG1, CRELD1,
CRELD2, CREM, CRIM1, CRIP1, CRIPAK, CRIPT, CRK, CRKL, CRLF1, CRLF3, CRLS1, CRNKL1, CROCC, CROT, CRPPA, CRTAP, CRTC1, CRTC2, CRTC3, CRY1, CRY2, CRYBB1, CRYBG1, CRYBG2, CRYBG3,
CRYGN, CRYL1, CRYZ, CRYZL1, CS, CSAD, CSAG1, CSDE1, CSE1L, CSF1, CSF1R, CSF2RB, CSF3R, CSGALNACT2, CSK, CSKMT, CSNK1A1, CSNK1D, CSNK1E, CSNK1G1, CSNK1G2, CSNK1G3, CSNK2A1, CSNK2B, CSPP1,
CSRNP1, CSRNP2, CSRP1, CST3, CST7, CSTA, CSTB, CSTF1, CSTF2, CSTF2T, CSTF3, CSTPP1, CTBP1, CTBP2, CTBS, CTC1, CTCF, CTDNEP1, CTDP1, CTDSP1, CTDSP2, CTDSPL2, CTH, CTIF, CTNNA1,
CTNNA3, CTNNAL1, CTNNB1, CTNNBIP1, CTNNBL1, CTNS, CTPS1, CTPS2, CTR9, CTRB1, CTSA, CTSB, CTSC, CTSD, CTSF, CTSG, CTSH, CTSL, CTSO, CTSS, CTSV, CTSZ, CTTN, CTTNBP2, CTU1,
CTU2, CUBN, CUEDC1, CUEDC2, CUL1, CUL2, CUL3, CUL4A, CUL4B, CUL5, CUL7, CUL9, CUTA, CUTC, CUX1, CWC15, CWC22, CWC25, CWC27, CWF19L1, CWF19L2, CXADR, CXCL2, CXCL3, CXCL8,
CXCR3, CXCR4, CXorf38, CXorf58, CXXC1, CXXC4, CXXC5, CYB561, CYB561A3, CYB561D1, CYB561D2, CYB5A, CYB5B, CYB5D1, CYB5D2, CYB5R1, CYB5R2, CYB5R3, CYB5R4, CYB5R5, CYBA, CYBB, CYBC1, CYBRD1, CYC1,
CYCS, CYFIP2, CYGB, CYLD, CYP17A1, CYP1B1, CYP20A1, CYP24A1, CYP2D7, CYP2E1, CYP2R1, CYP2U1, CYP46A1, CYP4V2, CYP51A1, CYREN, CYRIB, CYSRT1, CYSTM1, CYTH1, CYTH2, CYTH3, CYTH4, CYTIP, CZIB,
D2HGDH, DAAM1, DAB1, DAB2, DAB2IP, DACH1, DACT3, DAD1, DAG1, DAGLA, DAGLB, DALRD3, DAP, DAP3, DAPK3, DAPP1, DARS2, DAXX, DAZAP1, DAZAP2, DBF4, DBF4B, DBI, DBN1, DBNDD1,
DBNDD2, DBNL, DBP, DBR1, DBT, DCAF1, DCAF11, DCAF12, DCAF13, DCAF15, DCAF16, DCAF17, DCAF4, DCAF5, DCAF6, DCAF7, DCAF8, DCAKD, DCBLD1, DCBLD2, DCK, DCLK2, DCLRE1A, DCLRE1B, DCLRE1C,
DCP1A, DCP1B, DCP2, DCPH1, DCSTAMP, DCTD, DCTN1, DCTN2, DCTN3, DCTN4, DCTN5, DCTN6, DCTPP1, DCUN1D1, DCUN1D2, DCUN1D3, DCUN1D4, DCUN1D5, DCXR, DDA1, DDAH1, DDAH2, DDB1, DDB2, DDHD1,
DDHD2, DDI2, DDIAS, DDIT3, DDIT4, DDN, DDOST, DDR1, DDRGK1, DDX1, DDX10, DDX11, DDX17, DDX18, DDX19A, DDX19B, DDX20, DDX21, DDX23, DDX24, DDX25, DDX27, DDX28, DDX31, DDX39A,
DDX39B, DDX3X, DDX41, DDX42, DDX46, DDX47, DDX49, DDX5, DDX50, DDX51, DDX52, DDX54, DDX55, DDX56, DDX59, DDX6, DDX60, DDX60L, DEAF1, DECR1, DECR2, DEDD, DEDD2, DEF6, DEF8,
DEGS1, DEK, DELE1, DEMA1, DENND10, DENND11, DENND1A, DENND1B, DENND1C, DENND2B, DENND2C, DENND2D, DENND3, DENND4A, DENND4B, DENND4C, DENND5A, DENND5B, DENND6A, DENND6B, DENR, DEPDC1, DEPDC1B, DEPDC4, DEPDC5,
DEPDC7, DEPP1, DEPTOR, DERA, DERL1, DERL2, DERL3, DERPC, DESI1, DESI2, DET1, DEXI, DFFA, DFFB, DGAT1, DGAT2, DGCR2, DGCR6L, DGCR8, DGKA, DGKD, DGKE, DGKG, DGKH, DGKQ,
DGKZ, DGLUCY, DGUOK, DHCR24, DHCR7, DHDDS, DHDH, DHFR, DHFR2, DHODH, DHPS, DHRS1, DHRS11, DHRS12, DHRS13, DHRS3, DHRS4, DHRS4L2, DHRS7B, DHRS9, DHTKD1, DHX15, DHX16, DHX29, DHX30,
DHX32, DHX33, DHX34, DHX35, DHX36, DHX37, DHX38, DHX40, DHX57, DHX58, DHX8, DHX9, DIABLO, DIAPH1, DIAPH2, DIAPH3, DICER1, DIDO1, DIMT1, DIO1, DIP2A, DIP2B, DIP2C, DIPK1A, DIPK2A,
DIS3, DIS3L, DIS3L2, DISC1, DISP1, DISP2, DISP3, DIXDC1, DKC1, DLAT, DLD, DLEU1, DLEU7, DLG1, DLG2, DLG4, DLG5, DLGAP4, DLGAP5, DLL1, DLL3, DLL4, DLST, DLX1, DLX2,
DLX4, DMAC2, DMAC2L, DMAP1, DMC1, DMGDH, DMKN, DMTF1, DMWD, DMXL1, DMXL2, DNA2, DNAAF1, DNAAF10, DNAAF11, DNAAF19, DNAAF2, DNAAF3, DNAAF4, DNAAF5, DNAAF8, DNAAF9, DNAH12, DNAH14, DNAH17,
DNAH7, DNAI1, DNAI4, DNAI7, DNAJA1, DNAJA2, DNAJA3, DNAJB1, DNAJB11, DNAJB12, DNAJB14, DNAJB2, DNAJB4, DNAJB5, DNAJB6, DNAJB8, DNAJB9, DNAJC1, DNAJC10, DNAJC11, DNAJC12, DNAJC13, DNAJC14, DNAJC16, DNAJC17,
DNAJC18, DNAJC19, DNAJC2, DNAJC21, DNAJC24, DNAJC25, DNAJC25-GNG10, DNAJC27, DNAJC28, DNAJC3, DNAJC30, DNAJC4, DNAJC5, DNAJC6, DNAJC7, DNAJC8, DNAL1, DNAL4, DNASE1, DNASE1L1, DNASE2, DNLZ, DNM1, DNM1L, DNM2,
DNM3, DNMBP, DNMT1, DNMT3A, DNMT3B, DNPEP, DNPH1, DNTTIP1, DNTTIP2, DOC2A, DOCK10, DOCK11, DOCK2, DOCK4, DOCK5, DOCK6, DOCK7, DOCK8, DOHH, DOK1, DOK2, DOK3, DOLK, DOLPP1, DONSON,
DOP1A, DOP1B, DORIP1, DOT1L, DPAGT1, DPCD, DPEP2, DPF1, DPF2, DPH1, DPH2, DPH3, DPH5, DPH6, DPH7, DPM1, DPM2, DPM3, DPP3, DPP4, DPP7, DPP8, DPP9, DPY19L1, DPY19L2,
DPY19L3, DPY19L4, DPY30, DPYD, DPYSL2, DR1, DRAM1, DRAM2, DRAP1, DRC10, DRC2, DRC3, DRC4, DRC7, DRC8, DRC9, DRG1, DRG2, DRGX, DROSHA, DSCC1, DSE, DSN1, DST, DSTN,
DSTYK, DTD1, DTD2, DTL, DTNA, DTNB, DTNBP1, DTWD1, DTWD2, DTX3L, DTX4, DTYMK, DUOX2, DUS1L, DUS2, DUS3L, DUS4L, DUSP1, DUSP10, DUSP11, DUSP12, DUSP13B, DUSP14, DUSP15, DUSP16,
DUSP18, DUSP19, DUSP2, DUSP22, DUSP23, DUSP28, DUSP3, DUSP4, DUSP5, DUSP6, DUSP7, DUT, DVL1, DVL2, DXO, DYM, DYNC1H1, DYNC1I1, DYNC1I2, DYNC1LI1, DYNC1LI2, DYNC2H1, DYNC2I1, DYNC2I2, DYNC2LI1,
DYNLL1, DYNLL2, DYNLRB1, DYNLRB2, DYNLT1, DYNLT2, DYNLT2B, DYNLT4, DYRK1A, DYRK1B, DYRK2, DYRK3, DYRK4, DZANK1, DZIP1L, DZIP3, E2F1, E2F3, E2F4, E2F5, E2F6, E2F7, E2F8, E4F1, EAF1,
EAF2, EAPP, EARS2, EBAG9, EBF4, EBNA1BP2, EBP, EBPL, ECD, ECE1, ECE2, ECH1, ECHDC1, ECHS1, ECI1, ECI2, ECM1, ECPAS, ECSIT, ECT2, EDARADD, EDC3, EDC4, EDEM1, EDEM2,
EDEM3, EDF1, EDN1, EDRF1, EEA1, EED, EEF1A1, EEF1AKMT1, EEF1AKMT2, EEF1AKMT3, EEF1AKMT4, EEF1AKMT4-ECE2, EEF1B2, EEF1D, EEF1E1, EEF1E1-BLOC1S5, EEF1G, EEF2, EEF2K, EEF2KMT, EEFSEC, EEIG1, EEIG2, EEPD1, EFCAB11,
EFCAB12, EFCAB13, EFCAB14, EFCAB5, EFCAB7, EFEMP2, EFHB, EFHC1, EFHD2, EFL1, EFNA1, EFNA3, EFNA5, EFNB1, EFNB2, EFR3A, EFR3B, EFTUD2, EGLN2, EGLN3, EGR1, EGR2, EGR3, EHBP1, EHBP1L1,
EHD1, EHD4, EHHADH, EHMT1, EHMT2, EI24, EID1, EID2, EID2B, EIF1, EIF1AD, EIF1AX, EIF1B, EIF2A, EIF2AK1, EIF2AK2, EIF2AK3, EIF2AK4, EIF2B1, EIF2B2, EIF2B3, EIF2B4, EIF2B5, EIF2D, EIF2S1

Transcription factor: INTS13 (integrator complex subunit 13)
